Zinc fingers TRAF-type
Homo sapiens, HGNC gene groups

This gene group contains genes that encode proteins with a TRAF-type zinc finger domain. Some of the proteins that have this domain are mammalian signal transducers associated with the cytoplasmic domain of the 75kDa tumour necrosis factor receptor. A heterocomplex, homodimer or heterodimer of TRAF1 and TRAF2, binds to the N-terminal of the inhibitor of apoptosis proteins 1 and 2 (IAPS) and recruits them to the tumour necrosis factor receptor 2.

Identifier: HGNC group 2139
Parent terms: subgroup of Zinc fingers

Members (13):
- TRAF7 (TNF receptor associated factor 7)
- TRAF5 (TNF receptor associated factor 5)
- TRAFD1 (TRAF-type zinc finger domain containing 1)
- TRAF6 (TNF receptor associated factor 6)
- FBXO30 (F-box protein 30)
- FBXO40 (F-box protein 40)
- TRAF4 (TNF receptor associated factor 4)
- PDZRN3 (PDZ domain containing ring finger 3)
- ZFTRAF1 (zinc finger TRAF-type and ring finger containing 1)
- TRAF3 (TNF receptor associated factor 3)
- TRAF2 (TNF receptor associated factor 2)
- XAF1 (XIAP associated factor 1)
- RNF151 (ring finger protein 151)
